Organism: Homo sapiens
Source: miEAA, NPInter mature

microRNAs (7):
hsa-miR-103a-2-5p, hsa-miR-214-5p, hsa-miR-296-3p, hsa-miR-340-5p, hsa-miR-362-5p, hsa-miR-452-3p, hsa-miR-500b-5p

microRNA set: RP11-571M6.15
